# Motor Cortex-cluster-PDGFRA+ COLEC12+ Layer 1-5 Vascular Lepotomeningeal Cell

Organism: Homo sapiens
Source: Enrichr library Azimuth 2023
Set type: marker genes of a cell type
Resource: https://azimuth.hubmapconsortium.org/

Genes (9):
- SRPX2 (sushi repeat containing protein X-linked 2)
- COL6A2 (collagen type VI alpha 2 chain)
- TBX18 (T-box transcription factor 18)
- PDGFRA (platelet derived growth factor receptor alpha)
- COL1A2 (collagen type I alpha 2 chain)
- FMO2 (flavin containing dimethylaniline monoxygenase 2)
- ITIH5 (inter-alpha-trypsin inhibitor heavy chain 5)
- C7 (complement C7)
- MFAP4 (microfibril associated protein 4)
